Organism: Homo sapiens
Source: TransmiR v3, ChIP-seq

Level 1: binding at a predicted promoter (2):
hsa-mir-12136, hsa-mir-6724-3

Level 2: binding at a promoter supported by high-throughput data (1):
- hsa-mir-612

Transcription factor: ZNF253 (zinc finger protein 253)
